# Epidermolysis Bullosa Pruriginosa

Organism: Homo sapiens
Source: Rat Genome Database disease ontology annotations
Evidence codes: EXP inferred from experiment; IAGP association of genotype and phenotype

Genes annotated directly (1):
- COL7A1 (collagen type VII alpha 1 chain): EXP from CTD; IAGP from OMIM; IAGP from ClinVar PMID:10084325; 19 more

Identifier: DOID:9006711
Synonyms: DEB, PRURIGINOSA; Dystrophic Epidermolysis Bullosa Pruriginosa
Parent terms: is a epidermolysis bullosa dystrophica
